carcinoma
Homo sapiens, Harmonizome dataset GWASdb SNP-Disease Associations

A type of malignant cancer that arises from epithelial cells tending to infiltrate the surrounding tissues and give rise to metastases. (Experimental Factor Ontology, EFO_0000313)

Link: http://jjwanglab.org/gwasdb/gwasdb2/gwasdb2/go_trait/DOID:305
Set type: disease
Association: gene-disease associations by manual GWAS curation
Measurement: genetic association by data aggregation from genome-wide association and other genetic association studies

Genes (93):
- FUT6 (fucosyltransferase 6)
- FUT2 (fucosyltransferase 2 (H blood group))
- ABO (ABO, alpha 1-3-N-acetylgalactosaminyltransferase and alpha 1-3-galactosyltransferase)
- FUT3 (fucosyltransferase 3 (Lewis blood group))
- FAM3B (FAM3 metabolism regulating signaling molecule B)
- RASIP1 (Ras interacting protein 1)
- AFP (alpha fetoprotein)
- PPIP5K1 (diphosphoinositol pentakisphosphate kinase 1)
- DBP (D-box binding PAR bZIP transcription factor)
- FUT2BP (fucosyltransferase 2B, pseudogene)
- FUT1 (fucosyltransferase 1 (H blood group))
- RPL18 (ribosomal protein L18)
- SULT2B1 (sulfotransferase family 2B member 1)
- B3GNT3 (UDP-GlcNAc:betaGal beta-1,3-N-acetylglucosaminyltransferase 3)
- MAP1A (microtubule associated protein 1A)
- CA11 (carbonic anhydrase 11 (inactive))
- CHST11 (carbohydrate sulfotransferase 11)
- TP53BP1 (tumor protein p53 binding protein 1)
- SND1 (staphylococcal nuclease and tudor domain containing 1)
- GRIK2 (glutamate ionotropic receptor kainate type subunit 2)
- PIP5K1B (phosphatidylinositol-4-phosphate 5-kinase type 1 beta)
- FBXO33 (F-box protein 33)
- PPP4R1L (protein phosphatase 4 regulatory subunit 1 like (pseudogene))
- ETV6 (ETS variant transcription factor 6)
- PTPRJ (protein tyrosine phosphatase receptor type J)
- ANKRD17 (ankyrin repeat domain 17)
- NFIB (nuclear factor I B)
- VWF (von Willebrand factor)
- USP34 (ubiquitin specific peptidase 34)
- ACOXL (acyl-CoA oxidase like)
- SLC17A8 (solute carrier family 17 member 8)
- GSDME (gasdermin E)
- LNX1 (ligand of numb-protein X 1)
- PPIH (peptidylprolyl isomerase H)
- TRAM2 (translocation associated membrane protein 2)
- ZNF395 (zinc finger protein 395)
- JAG1 (jagged canonical Notch ligand 1)
- CCDC3 (coiled-coil domain containing 3)
- KDM1A (lysine demethylase 1A)
- DCC (DCC netrin 1 receptor)
- HTR4 (5-hydroxytryptamine receptor 4)
- WWOX (WW domain containing oxidoreductase)
- MGAT5B (alpha-1,6-mannosylglycoprotein 6-beta-N-acetylglucosaminyltransferase B)
- SIM1 (SIM bHLH transcription factor 1)
- NELL1 (neural EGFL like 1)
- NFATC2 (nuclear factor of activated T cells 2)
- SYK (spleen associated tyrosine kinase)
- FHIT (fragile histidine triad diadenosine triphosphatase)
- SASH1 (SAM and SH3 domain containing 1)
- SNTB1 (syntrophin beta 1)
- CNTNAP2 (contactin associated protein 2)
- PREX2 (phosphatidylinositol-3,4,5-trisphosphate dependent Rac exchange factor 2)
- GALNT5 (polypeptide N-acetylgalactosaminyltransferase 5)
- MMP2 (matrix metallopeptidase 2)
- SOX5 (SRY-box transcription factor 5)
- OPCML (opioid binding protein/cell adhesion molecule like)
- RPS6KA2 (ribosomal protein S6 kinase A2)
- SAMD4A (sterile alpha motif domain containing 4A)
- TAF3 (TATA-box binding protein associated factor 3)
- AQR (aquarius intron-binding spliceosomal factor)
- GALNT13 (polypeptide N-acetylgalactosaminyltransferase 13)
- ATRNL1 (attractin like 1)
- FGF14 (fibroblast growth factor 14)
- CNTN4 (contactin 4)
- ZBTB46 (zinc finger and BTB domain containing 46)
- POLE (DNA polymerase epsilon, catalytic subunit)
- STRN4 (striatin 4)
- TPTE2 (transmembrane phosphoinositide 3-phosphatase and tensin homolog 2)
- EIF3L (eukaryotic translation initiation factor 3 subunit L)
- ITSN1 (intersectin 1)
- HS6ST3 (heparan sulfate 6-O-sulfotransferase 3)
- UBE2E2 (ubiquitin conjugating enzyme E2 E2)
- SLC36A4 (solute carrier family 36 member 4)
- IRAK3 (interleukin 1 receptor associated kinase 3)
- USP47 (ubiquitin specific peptidase 47)
- BCR (BCR activator of RhoGEF and GTPase)
- LOC643406 (uncharacterized LOC643406)
- SORCS3 (sortilin related VPS10 domain containing receptor 3)
- PCSK5 (proprotein convertase subtilisin/kexin type 5)
- COL25A1 (collagen type XXV alpha 1 chain)
- RASGRP3 (RAS guanyl releasing protein 3)
- GRIK4 (glutamate ionotropic receptor kainate type subunit 4)
- GPC5 (glypican 5)
- ASIC2 (acid sensing ion channel subunit 2)
- CAMK4 (calcium/calmodulin dependent protein kinase IV)
- PTPRG (protein tyrosine phosphatase receptor type G)
- TCF7L2 (transcription factor 7 like 2)
- CRYL1 (crystallin lambda 1)
- FTO (FTO alpha-ketoglutarate dependent dioxygenase)
- NPAS3 (neuronal PAS domain protein 3)
- RPTOR (regulatory associated protein of MTOR complex 1)
- DOCK1 (dedicator of cytokinesis 1)
- TSPEAR (thrombospondin type laminin G domain and EAR repeats)
